PDK4 (Homo sapiens): relations recorded in MSigDB transcription factor motif sets

PDK4 has its expression controlled by FOXF2; FOXO3; FOXO4; SP1; STAT5A.